Organism: Homo sapiens
Source: ChEA3 tissue library, lung
Content: genes co-expressed with the factor in samples of this tissue

Co-expressed genes (300):
CCDC137, HNRNPAB, TRMT61A, ZMYND19, DHX37, DDX54, RRS1, SMG5, SNRPA, MYBBP1A, VARS1, THOP1, GAPDH, UBE2S, SRSF9, CTPS1, DDX31, RFC5, ALYREF, RAD54L, ELAC2, TWNK, FANCG, PKMYT1, MRPL12,
QSOX2, RRP9, BYSL, NOP2, NOC2L, KIFC1, SACK1D, NMT1, AURKB, MAPKAP1, CTU2, NDOR1, DNAJC11, WDR4, REEP4, PHF23, EIF5A, POC1A, TRAIP, UBE2T, PPAN, CKS1B, CHTF18, NCAPH, PFDN6,
CCT4, BUB1, USP5, TRAP1, CDCA2, AATF, COX10, DDX27, INCENP, MELK, LARS2, CDCA8, CDC20, RCC1, TEDC2, KIF2C, SART1, ABCF1, NSUN2, WDR46, FANCA, HNRNPC, NPM3, PRMT1, HGS,
LRPPRC, ENTR1, CDC45, TARBP2, RRM2, PTBP1, MRGBP, SART3, UTP14A, CDCA3, POLD1, ENO1, HJURP, CDC6, KPNA2, HROB, TCOF1, PLEKHN1, PPM1G, TEDC1, MAN1B1, PTGES2, NCAPG2, PUS7, PDCD11,
PSMD1, ZNF653, FZR1, HSF1, MCIDAS, PDSS1, MSH2, GBX2, WDR5, PWP2, TK1, UNG, U2AF2, PYCR3, RPL35, ZNF282, TRPC4AP, AJM1, SUPT16H, BCL2L12, DOHH, RANGAP1, TROAP, ADCK5, VCP,
MRM1, NUCLEOLIN, SLC5A6, GPS1, KREMEN2, NCAPD2, MECR, FBXL6, BRME1, SHC1, DBF4, WRAP53, PPAT, CLNS1A, KLF16, CENPO, CCT3, UFSP1, ISYNA1, EMC8, UHRF1, C8orf33, STOML2, RTEL1, RPS6KB2,
IPO4, RP11-22B23.1, KIF22, NOC4L, IQGAP3, C1QBP, DCAF15, ZNF696, CIP2A, CPSF4, CCT7, CLTA, PLK1, TFAP2A, TPX2, TRIM37, CBX8, RAD51AP1, RNF126, ORC1, GAR1, SMPD4, STIP1, PUS1, IPPK,
NUP88, ACAD9, PRCC, URM1, TBL3, MYBL2, CDCA5, ERCC6L, CCDC71, CCDC86, TACC3, RPS2, VAX2, CHCHD3, SGTA, CLUH, MCM7, DEPDC1B, TRMT10C, CAD, PES1, DAP3, APEH, DVL2, DBF4B,
SNAPC4, EZH2, INTS13, AHCY, DDX12P, SAFB, RAD18, SF3B4, SPOUT1, NLE1, NELFB, DNMT1, C5orf34, HNRNPM, PRMT5, MARS1, RACGAP1, ERI3, EXOSC3, FOXL2, DENR, NCDN, EIPR1, WDR70, NOLC1,
CTB-60B18.22, AFG3L2, TUBB4B, MAP3K14, DDX46, EIF3D, MTX1, PAICS, CDK8, GSS, KCNQ5, SLC25A10, PRDM13, POLR1B, NOL11, LMNB2, DDN, RFC3, TUBG1, USP39, ATXN7L2, MCM3, RAB35, GEMIN5, CEP85,
FTSJ3, RUVBL1, PDF, PPP1R14B, NUP188, MMP17, WDHD1, TEAD4, CLPTM1, TMEM79, DPH2, ASPHD1, FBL, PEX14, IFRD2, BUB1B, NOB1, DUS3L, TRIM28, EMC9, EPOP, ZNF786, RRP1B, NOL10, SMYD5,
LDHB, DYNC2I2, ODF2, MRPS27, YDJC, NAT10, PPP1CA, NCAPD3, RITA1, TIMM44, NKX6-1, PXN, RPS21, PITX3, COA4, ECI1, E4F1, DUS1L, PDAP1, UBE2C, AURKA, ISL2, GTF2H4, SLX9, DHX16

Transcription factor: REXO4 (RNA exonuclease 4)
